Disease: Diagnosis, Psychiatric
Species: Homo sapiens
Database: DisGeNET, all sources
UMLS: C0376338
Class: Mental or Behavioral Dysfunction

Score 0.3 or more (12):
COMT DDC IFNA2 LMX1B MAOA NOS1 ABCB1 POMC TRPC6 XK DGCR8 DTNBP1

Score below 0.1, mostly text-mined (34):
- IL6 (interleukin 6)
- GABRA1 (gamma-aminobutyric acid type A receptor subunit alpha1)
- SLC6A4 (solute carrier family 6 member 4)
- ALB (albumin)
- BDNF (brain derived neurotrophic factor)
- BRAF (B-Raf proto-oncogene, serine/threonine kinase)
- CYP21A2 (cytochrome P450 family 21 subfamily A member 2)
- DRD3 (dopamine receptor D3)
- DRD4 (dopamine receptor D4)
- GAD2 (glutamate decarboxylase 2)
- GRIA1 (glutamate ionotropic receptor AMPA type subunit 1)
- HPD (4-hydroxyphenylpyruvate dioxygenase)
- IL2 (interleukin 2)
- IL10 (interleukin 10)
- KRT7 (keratin 7)
- MTHFR (methylenetetrahydrofolate reductase)
- NPC1 (NPC intracellular cholesterol transporter 1)
- OPRK1 (opioid receptor kappa 1)
- SLC6A3 (solute carrier family 6 member 3)
- SNAP25 (synaptosome associated protein 25)
- TAL1 (TAL bHLH transcription factor 1, erythroid differentiation factor)
- TNF (tumor necrosis factor)
- CCN6 (cellular communication network factor 6)
- CD163 (CD163 molecule)
- ARID3B (AT-rich interaction domain 3B)
- AGO2 (argonaute RISC catalytic component 2)
- VSX1 (visual system homeobox 1)
- HP1BP3 (heterochromatin protein 1 binding protein 3)
- SCLY (selenocysteine lyase)
- TTC9B (tetratricopeptide repeat domain 9B)
- PPM1K (protein phosphatase, Mg2+/Mn2+ dependent 1K)
- DDX53 (DEAD-box helicase 53)
- C9orf72 (C9orf72-SMCR8 complex subunit)
- STK32C (serine/threonine kinase 32C)
